Relations of Homo sapiens HCG18 in curated interaction databases, through Pathway Commons

HCG18 interacts with APEX1 (BioGRID) [PMID 28986522]; HNRNPH1 (BioGRID) [PMID 26760575].